Organism: Rattus norvegicus
Source: Rat Genome Database disease ontology annotations
Evidence codes: ISO sequence orthology

Genes annotated directly (1):
- Tbk1 (TANK-binding kinase 1): ISO from OMIM; ISO from ClinVar PMID:21447600

Disease: autoinflammation with arthritis and vasculitis
An autoinflammatory disease characterized by onset in infancy or early childhood of recurrent fever, erythematous skin rashes, vasculitis, oral aphthous lesions, and polyarthritis that has material basis in homozygous mutation in the TBK1 gene on chromosome 12q14.
Identifier: DOID:0070847
Synonyms: AIARV; MONDO:0971173
Parent terms: is a autosomal recessive disease; is a vasculitis; is a Hereditary Autoinflammatory Diseases
